Organism: Xenopus laevis
Source: Alliance of Genome Resources disease annotations
Evidence codes: IEA electronic annotation

Associated genes (2):
- cacna1a.L (calcium channel, voltage-dependent, P/Q type, alpha 1A subunit L homeolog): implicated via orthology, IEA based on CACNA1A (Hsa)
- cacna1a.S (calcium channel, voltage-dependent, P/Q type, alpha 1A subunit S homeolog): implicated via orthology, IEA based on CACNA1A (Hsa)

Disease: familial hemiplegic migraine 1
A familial hemiplegic migraine that is commonly associated with cerebellar degeneration and has material basis in heterozygous mutation in CACNA1A on 19p13.
Identifier: DOID:0111181
Synonyms: familial hemiplegic migraine 1 with progressive cerebellar ataxia; familial hemiplegic migraine1 with progressive cerebellar ataxia; Familial Hemiplegic Migraine, Type 1; FHM; FHM1; MHP1
Parent terms: is a cerebellar ataxia; is a familial hemiplegic migraine
